# 3-oxo-5-alpha-steroid 4-dehydrogenase activity

Organism: Xenopus tropicalis
Source: Gene Ontology annotations
Aspect: molecular function
Evidence codes: IBA biological aspect of ancestor; IEA electronic annotation

Catalysis of the reaction: a 3-oxo-5-alpha-steroid + acceptor = a 3-oxo-delta(4)-steroid + reduced acceptor.

Genes annotated directly (2):
- srd5a1 (steroid-5-alpha-reductase, alpha polypeptide 1 (3-oxo-5 alpha-steroid delta 4-dehydrogenase alpha 1)): enables, IEA; IBA
- srd5a2 (steroid 5 alpha-reductase 2): enables, IEA; IBA

Further genes annotated to more specific terms (1):
srd5a3

Identifier: GO:0003865
Parent terms: is a steroid dehydrogenase activity, acting on the CH-CH group of donors
Child terms with annotated genes: 3-oxo-5-alpha-steroid 4-dehydrogenase (NADP+) activity (3)
